Organism: Homo sapiens
Source: ChEA3 tissue library, upper GI
Content: genes co-expressed with the factor in samples of this tissue

Co-expressed genes (300):
SBF1, SRRM2, DTX3L, KIF1C, VCL, KMT2D, SLC38A1, MLLT6, MGAT4B, SKI, TAOK2, ANXA11, PCNX3, CNOT12, DAB2IP, RUSF1, GRK2, PRRC2A, RASSF3, SRCAP, SREBF2, RP11-958N24.1, ARHGEF1, SRRT, TGOLN2,
CGNL1, ARHGEF11, EHBP1L1, PARP4, PRR12, GCN1, KIF13B, MINK1, AKAP17A, LAMB2, HSPG2, PKD1, PICK1, ZC3H7B, TMPPE, QSOX1, EEF2, PDIA4, LRP1, ABCC1, GALNT4, CTSD, OGA, ARRDC4, ACTN4,
CHPF2, MICALL1, PLXNB1, IGF2R, FOSL2, ZNF185, TLE3, PI4KA, UBR4, AC234582.1, CDC42BPB, CAMTA2, MAPKAPK5, NBEAL2, NFE2L1, FKBP8, ZC3H4, PNPLA7, MTND2P28, ATN1, RP11-1212A22.1, ITGAV, GBA2, ZBTB7B, WNK1,
CLUH, HUWE1, IL17RC, DYSF, HERC2, RNPEPL1, TOM1L2, FBXW2, CPT1A, LETM1, BCL2L2, WDR6, TMEM129, VPS13D, CAPN15, CDC42BPG, TPRN, COPA, HNRNPA1P67, PITPNM3, DVL1, TMEM63B, RNF213, MPRIP, INF2,
KAT5, NHSL3, TNRC18, INTS1, DGKZ, LMTK2, CTAGE15, VAV1, RPS23P9, PLXNB2, DOT1L, PSKH1, PIP5K1C, ESRRA, LENG8, CHD3, NDST1, TPCN2, DPP4, ABCA2, MTND2P22, CSRNP2, MTND2P18, EXOC5, RREB1,
ZNF81, HTT, LSM3P5, FRG1CP, PLVAP, TMEM181, KDM2A, EFCAB14, FZD5, GSE1, TMEM163, TMX2P1, NOP53, RETSAT, B4GALNT3, PRPS1, DYNC1H1, SIRT4, TRNP1, EVC, KDM4D, FYCO1, SHROOM3, AQP1, LRIG1,
CTNND1, LRRC45, SMYD1, CTAGE4, STK40, TRAPPC10, TMEM259, PLXNA1, GUCD1, LARP4B, CABIN1, BLTP2, PLIN4, SLC9A3, PACSIN2, FBXW5, EZR, EPN3, EPN1, ACO2, GPT2, RP11-504G3.4, SNX8, DNAJC5, ENSA,
RTP4, PKD1P1, MYRF, RFX5, RP11-350E12.5, UBA1, DDR1, RP11-162P23.2, ORMDL3, PTPRF, ASPH, DPP9, CEP170B, LDHD, PITPNM2, EPS8L3, ABCC3, EEIG1, DDX39B, DNHD1, RP11-140L24.4, UBE4B, NR1D1, NCK2, TET3,
TUBGCP6, NUMA1, LRP5, ZMYND19, ARHGEF37, AHNAK, CTDSP2, ANKRD52, DLST, ITPR3, NSD1, ALPK3, ARRDC2, HLA-E, PBXIP1, VPS13A, PLEKHG6, CCDC85C, A4GALT, GSN, SLC38A10, KCNAB2, PLCB3, EIF4G2, AHNAK2,
ACY3, ADCY6, WBP1L, STAT6, GPD1L, ELL2, SORT1, ENGASE, KIFC2, FCGR2A, EXOC7, TBC1D9B, AMBRA1, HIPK2, RP11-927P21.7, ILRUN, SCAP, DUOX1, SPTAN1, GAS6, RP5-837I24.1, AC083873.4, ENTPD6, SLC8A2, CSRP1,
PRRC2B, IPO7, TENT5B, KCNQ1, CDV3, SBNO2, SS18, FARP2, RAVER1, SEC16A, ATL2, PPARD, MYH14, EIF4EBP2, GALNT12, RPL3, MAMDC2, NUP155, FAM199X, GGT7, ZC3H12A, RP11-514P8.6, RAB3D, RPS6KA4, PYGB,
EPS8L2, CCDC71, IGLV5-52, LIMK2, CHD8, MTSS2, GOLGA3, HSFX1, ASB5, LETMD1, SNRNP70, RNF39, APP, POLR2A, MEGF8, RAI1, TAPBP, TLN1, ANO8, NOMO3, SLC2A3P1, SPEG, MYO9B, PPP2R5A, SCNN1A

Transcription factor: CIC (capicua transcriptional repressor)
